small cell carcinoma
Xenopus tropicalis, Alliance of Genome Resources disease annotations

A carcinoma that is an undifferentiated neoplasm composed of primitive-appearing cells.

Identifier: DOID:0050685
Synonyms: oat cell carcinoma; oat cell carcinomas; SCCL; SCLC; SCLC1; small cell carcinomas
Parent terms: is a carcinoma
Child terms with annotated genes: lung small cell carcinoma (50); esophagus small cell carcinoma (1)
Evidence codes: IEA electronic annotation

Associated genes (9):
- chrm3 (cholinergic receptor, muscarinic 3): marker via orthology, IEA based on CHRM3 (Hsa)
- ikzf3 (IKAROS family zinc finger 3): marker via orthology, IEA based on IKZF3 (Hsa)
- il6 (interleukin 6): marker via orthology, IEA based on IL6 (Hsa)
- nqo1 (NAD(P)H dehydrogenase, quinone 1): implicated via orthology, IEA based on NQO1 (Hsa)
- rb1 (retinoblastoma 1): implicated via orthology, IEA based on RB1 (Hsa)
- tert (telomerase reverse transcriptase): implicated via orthology, IEA based on TERT (Hsa)
- tnf (tumor necrosis factor): marker via orthology, IEA based on TNF (Hsa)
- tnfsf10 (TNF superfamily member 10): implicated via orthology, IEA based on TNFSF10 (Hsa)
- wif1 (WNT inhibitory factor 1): marker via orthology, IEA based on WIF1 (Hsa)

Further genes annotated to more specific terms (51):
- acvr1b (activin A receptor type 1B)
- apoa1 (apolipoprotein A-I)
- atm (ATM serine/threonine kinase)
- atrx (ATRX chromatin remodeler)
- axin2 (axin 2)
- bcl2 (B-cell CLL/lymphoma 2)
- ccnd1 (cyclin D1)
- cdkn1b (cyclin-dependent kinase inhibitor 1B (p27, Kip1))
- chrna3l (cholinergic receptor, nicotinic alpha 3 like)
- chrna5 (cholinergic receptor nicotinic alpha 5 subunit)
- chrna9 (cholinergic receptor, nicotinic alpha 9)
- chrnb4 (cholinergic receptor, nicotinic beta 4)
- csf1r (colony stimulating factor 1 receptor)
- cyp24a1 (cytochrome P450 family 24 subfamily A member 1)
- e2f1 (E2F transcription factor 1)
- eef2 (eukaryotic translation elongation factor 2, gene 1)
- eef2.2 (eukaryotic translation elongation factor 2, gene 2)
- fat1 (FAT atypical cadherin 1)
- foxa1 (forkhead box A1)
- grp (gastrin releasing peptide)
- hbe1 (hemoglobin subunit epsilon 1)
- hbe1.2 (hemoglobin subunit epsilon gene 2)
- hbg2 (hemoglobin subunit gamma 2)
- hsp70 (heat shock 70kDa protein)
- hspa1b (heat shock protein family A (Hsp70) member 1B)
- hspa1l (heat shock protein family A (Hsp70) member 1 like)
- itgb1 (integrin subunit beta 1)
- kdm6a (lysine demethylase 6A)
- kmt2d (lysine methyltransferase 2D)
- krt17 (keratin 17)
- lama3 (laminin subunit alpha 3)
- lamb3 (laminin subunit beta 3)
- lamc2 (laminin subunit gamma 2)
- LOC100486598 (exportin-5)
- LOC101735171 (hemoglobin subunit beta-2)
- max (MYC associated factor X)
- mthfr (methylenetetrahydrofolate reductase (NAD(P)H))
- mtor (mechanistic target of rapamycin kinase)
- pbrm1 (polybromo 1)
- pik3r1 (phosphoinositide-3-kinase regulatory subunit 1)
- ptk2 (protein tyrosine kinase 2)
- rad52 (RAD52 homolog, DNA repair protein)
- rarb (retinoic acid receptor beta)
- rictor (RPTOR independent companion of MTOR, complex 2)
- skp2 (S-phase kinase-associated protein 2, E3 ubiquitin protein ligase)
- tp73 (tumor protein p73)
- trpa1 (transient receptor potential cation channel, subfamily A, member 1)
- XB5745823 (uncharacterized XB5745823)
- XB5857568 (provisional ortholog of apolipoprotein A1)
- xpo5 (exportin 5)
- xpo5.2 (exportin 5, gene 2)
